WAY-308879
Homo sapiens, Probes & Drugs

Targets (7):
- KMT2A (lysine methyltransferase 2A): biochemical pActivity 4.6
- MAPT (microtubule associated protein tau): biochemical pActivity 6.1
- MEN1 (menin 1): biochemical pActivity 4.6
- NPC1 (NPC intracellular cholesterol transporter 1): biochemical pActivity 6.3
- RAB9A (RAB9A, member RAS oncogene family): biochemical pActivity 6.1
- RORC (RAR related orphan receptor C): biochemical pActivity 5.1
- SMN1 (survival of motor neuron 1, telomeric): biochemical pActivity 5.95
